WRKY25 (AT2G30250) (part 1 of 2)
Arabidopsis thaliana, AGRIS AtRegNet

DAP-seq targets, PMID 27203113 (4881):
AT2G26270, TFL1, AT1G58130, AT1G69980, AT3G29330, AT3G25720, AT4G22640, XTH30, AT5G59330, AT3G54270, AT2G45460, AT5G18360, AT3G01175, AT1G14570, DCP1, AT5G25800, AT3G45180, AT1G68330, PSY1, AT5G55056, NAP1;3, AT5G17070, IQD6, TLP9, AT5G53990,
SRF5, AT3G50210, AT4G12870, AT5G17110, AT5G25100, CIP1, AT3G01345, tny, AT4G04480, AT5G52380, TPPJ, AT1G45688, AT5G29720, CPK27, ABI3, AT4G30380, RLP36, SNM1, RPL23AA, AT5G46915, TLP4, AT5G46260, AT1G15885, AT1G07476, EDA40,
AT1G59865, AT4G29090, AT4G35985, STN7, AT2G23520, AT4G09090, AT4G16835, AT4G01210, AT4G10220, AGL95, DIN2, AT3G55780, FQR1, AT2G45610, GSA2, AT5G23760, SULTR3;5, AT1G02460, AT4G21700, AT5G48140, AT1G05700, AT5G10410, AT3G44150, AT2G24165, AT5G57710,
AT5G24690, PA200, XTH20, AT4G23215, XF1, AT3G30590, CLC2, AT1G69030, AT4G34170, AT1G68940, AT4G37483, MED21, CYP705A33, PCR2, AT5G19880, PRP39, P5CS1, ACA10, NUDT20, AT4G22020, ATPMEPCRC, AT2G17036, AT3G55050, AT5G38900, ckl10,
AT1G11440, SMAP1, LBD1, IQD13, AT5G41060, AT5G11000, AT1G47400, AT1G22570, AT1G12180, AT1G03820, AT4G20470, WRKY22, PDE312, AT5G65370, AT3G15548, AT5G53110, AT1G09390, AT1G27170, AT4G08780, RPS5, CLE20, AT1G55880, MIR156d, AT3G03852, AT5G59930,
AT5G59680, APC3, KAT3, WOL, HEMC, DL1, GRP14, AT5G13600, MVD1, EXT4, AT1G38065, AT4G36640, AT5G14020, IAA18, EMB3114, NCED6, ETG1, AT2G15610, AT3G07380, alpha-ADR, ATFP8, AT5G20165, AT4G00160, AT1G07190, AT1G61440,
AT4G38550, FRO8, TRI, AT1G66450, IIL1, AT1G51870, ASY3, SGT, AT5G25280, AT2G16660, MYB76, LACS4, BSL1, UBP11, AT3G33118, AT1G19968, CYP78A9, AT5G67350, ERF53, CRK6, AT3G46280, AT5G36240, AT3G51450, AT3G01490, AT5G55610,
AT2G08986, GLP8, AT3G60200, AT1G77010, CRK1, AT4G14390, NOP56, AUX1, AT5G29210, AT3G29152, AT3G05260, AT1G07175, GSTU27, AT3G55160, AT3G13898, AT3G30335, RABC2b, PHT1;3, AGO9, AT5G08520, SQE3, FRUCT5, AT1G67050, CKX1, AT1G14780,
AT3G58770, AT5G24250, AT1G60420, AT5G06660, RHD1, PTR4, GRF4, AT2G37975, AT2G25720, AT5G10110, IAA10, AT1G28930, AT5G17270, RALFL34, AT3G10185, AT4G23730, AT5G62460, AT5G39995, BGLU31, WRKY11, AT5G32702, HSFA6B, AT4G39952, SULTR3;1, ENODL6,
CYP81D3, AT5G53486, AT3G07600, AT2G17723, AT1G23510, AT3G61410, AT1G05577, TBL15, LAF3, CINV1, AT3G23040, AT4G17440, AT1G53110, AT4G29270, MAP70-2, AT3G52530, emb2739, AT5G25240, AT4G27120, AT3G48980, AT3G55940, HCF164, MUM2, AT1G01115, ATM1,
GATA5, AT2G06922, AT3G03680, NAC052, AT4G19380, AT5G45428, ERG28, AT5G43211, XTH31, AT4G26380, HB24, ACS8, AT2G12500, CAM3, AT3G09735, AT1G76994, AT5G35526, CSLD5, AT1G06000, MIR173, AT4G13550, AT4G34180, AT1G73160, AT1G58050, AT3G21770,
AT3G22100, IMPA-1, AT1G33475, GSTU15, AT2G27310, AT4G35530, AT4G25400, CNGC17, NAR1, AT1G76530, PUCHI, AT2G46150, TKI1, ACO2, AT1G10490, NF-YB1, AT4G00200, AT5G57230, AT5G05090, WSD1, AT1G46840, AT5G04730, AT4G32030, AT3G26910, AT3G04140,
AT4G28360, MED6, LCR67, AT4G11790, AT1G13820, CYP72A7, AT5G62260, NIP4;1, SAUR36, AT4G22810, AT3G24510, PAKRP1, CAT4, AT5G22860, XI-I, AT2G11210, DRD1, AT2G32450, AT5G01734, AT1G02410, AT5G46890, AT2G47680, EDA31, AT4G10980, CESA1,
AT4G00890, AT5G41612, AT2G04033, HB25, AT2G18115, AT3G46840, CHX6A, AT1G76580, sks10, SKP2B, OPT1, AT3G60410, LOG8, AT3G24420, AT1G62090, AT5G28600, AT3G50300, AT1G20310, AT5G24735, EBF2, CYP71B27, MIR829, AT3G12910, Hop1, AT5G07710,
AT5G56747, AT5G03390, PERK2, AT4G31760, AT4G11950, TPPB, MIR827, MES14, ASE1, TOM3, AT1G28250, AT1G29360, AT2G13940, CRK3, AT2G28440, CRK13, AT4G36230, AT4G09644, XTH29, CP1, PUB24, AT1G13370, AT5G25070, AT4G09625, AT5G28660,
WAKL10, CEV1, XIA, AT1G48640, AT1G33930, BCA4, TIFY8, AT3G47490, AT5G46840, ACA2, AT5G59190, UGT72E3, ERF8, GRIK2, AT1G58007, AT4G34960, TBL35, AT4G33700, LOG4, SYP125, AT5G01732, PFI, APY1, LPR1, AT2G47640,
SDH1-2, AT3G14840, AT5G09760, IDL3, SYP43, AT3G01513, AT5G21950, AT2G28540, PERK6, AT1G51920, AT4G21902, AT2G23270, LRS1, AT5G51180, MIR472, AT4G06474, AT1G22860, GCD1, SCL3, LPR2, AT1G35300, COL5, MYB46, AT5G49000, AT5G54460,
ACS11, AT4G20920, AT1G33550, AT3G57700, AT4G16500, AT4G01870, AT1G47480, AT4G32440, NF-YA10, MYB31, AT5G03640, AT3G29771, CYP708A1, AT1G43280, ABCI12, AT2G45220, GMD1, AT3G14560, AT2G43690, CYP71A21, WRKY53, AT3G29340, AT3G58310, NAS2, ATL15,
AT5G66558, PERK9, AT2G03250, MKS1, AT3G26770, MYB107, LCR59, AT5G45660, AT4G27657, GalAK, AT3G17740, GATL3, AT3G22410, AT4G02940, AT5G51812, ROPGEF3, IQD19, AT3G17780, SPS2, bZIP58, AT1G26620, AT2G15220, AT4G39830, SAL2, AT1G15830,
AT1G04680, GAUT6, AT5G08240, MYB87, BAK1, AT4G12500, AT3G03670, AT5G35760, LACS1, AT3G60860, AT3G45670, AT5G06740, Fh5, TRM27, LBD25, IMPA-5, ALAAT2, AT5G24620, AT3G61560, NTRC, ISU1, AT3G52170, AT2G06025, AT3G13260, AT1G76800,
UMAMIT43-psi, PTAC18, AT1G31220, AT3G22030, AT5G41100, AT2G18162, AT1G76520, CARB, AT5G66790, MEK1, AT3G04721, HCF101, AT5G14980, IAA8, WRKY15, AT3G20885, AT1G52180, AT1G26420, HB-1, AT3G45840, PUP7, AT5G44065, AT1G69160, AT1G77890, AT1G47860,
E2F3, AT1G79245, AT1G65541, AT4G16162, BT2, RBOHD, RD21B, AT3G05810, AT1G04140, MYB119, GRF10, GA20OX3, AT1G65850, AT5G17680, AT3G18640, AT2G13975, AT4G15750, CPSRP54, REV3, AT4G27450, LCR24, TPS04, AT1G70780, AT1G61730, AIR9,
AT5G25820, RTV1, AT2G33855, RUP2, AT1G16660, AT1G12423, AT3G61820, MSH1, AT2G43760, AT2G03100, BPC1, HMGS, AT5G53135, HA7, AT1G63220, TOC64-III, CRT1b, ELC-Like, AT3G32455, HIPP20, MAPKKK15, AT1G08350, STP14, AT4G11190, AT3G57400,
AT1G36150, CLA1, AT1G63640, CAT1, AT1G21520, AT1G44120, AT2G18420, AT5G25440, IQD22, AT4G22170, AT3G17710, MUB4, RTFL12, AT3G16060, AT1G13240, XLG3, AT4G10507, ICK3, AT3G21540, AGL16, AT2G31820, ATI1, AT1G11572, AT3G09000, AT1G10180,
AT2G43450, SEP1, AT1G62310, PIF4, ATBFRUCT1, AT4G15960, AT2G17525, AT5G38010, PEPKR1, AT3G49200, AT1G66553, SULTR1;2, PRAF1, LCR37, AT2G31810, AT1G28990, AT3G17230, APTX, AT1G08165, AT3G50665, AT4G27840, ABCC11, AT1G70550, AT1G70200, AT2G35360,
TRN2, MIR447a, AT3G01830, AT5G49770, MYB120, GSTU8, AT1G64910, CDKB1;1, AT3G09960, TAS1C, DD18, HAT2, AT5G17000, AT5G41810, AT1G27695, AT1G21150, AT5G41280, PDIL5-4, AT2G30380, AT3G59150, AT1G52070, AT5G50860, AT3G13030, TCP16, AT5G49680,
HDA18, AT2G03972, AT3G27416, EXO70H2, AT5G41310, AT1G28830, AT5G48655, MPK15, AT3G27845, MIR166b, AT3G11120, CMPG2, AT1G29630, WRKY28, BRS1, MGH3, AT1G30550, CBL5, PSK4, AT3G09110, AT3G10430, UGE5, AT3G17225, AT4G16146, AT5G63168,
AT2G12646, AT1G54020, AT5G19350, AT4G15053, AT5G46720, AT1G11200, AT5G56260, AT5MAT, AT5G02230, AT1G66780, MP, YDA, AT4G16810, AT1G09160, AT3G03240, PRXR1, TES, AT5G27700, CSLD6, AT1G64300, AT1G15405, AT1G69050, WRI1, PHYE, AT5G39670,
IGMT2, CUC2, SAUL1, AT3G50200, AT5G44330, AT2G38550, AT1G70770, AT5G44220, AT5G32520, HB4, CBL1, AT5G27705, AT1G55100, RIPK, AT2G13760, AT1G20920, AT3G62860, PRS3, AT2G42110, AT1G03457, MYB47, HK5, UGT84A1, NAC086, AT2G04046,
CLL1, MYB79, IDD1, MYB10, UBP12, AT4G37710, AAC2, AT1G23230, AT2G28940, AT3G20340, CRK10, AT4G28160, GGT1, BBX28, AT5G24040, AT2G39420, CCR2, TRE1, OPT4, AT5G15270, AT3G53040, RLP7, AT1G03740, GATL4, CYCD3;3,
POR C, AT4G02480, DIR6, ARR11, GH9C3, AT1G10050, AT1G50970, AT5G37474, AMT1;2, SIP2, LEA7, FANCM, AT1G04425, CID9, AT5G12850, CNI1, CYP96A13, AT5G17500, PTAC12, AT4G17215, AT3G15760, AT1G22580, LBD11, AT4G32000, AT5G37442,
AT1G79870, WIH2, DOGT1, AT5G48780, AT4G33920, PFK3, AT2G14090, CRK23, AT5G56960, MLO12, AT2G30032, AT3G45790, AT1G68110, AT3G48020, AT5G40540, EP3, RMA2, RAP2.7, G6PD2, CRK5, NodGS, ECP63, AT1G23000, AT1G56500, AT1G45015,
AT1G78830, pPLAIIIbeta, PAP14, PLA2A, AT4G34450, AT5G65620, AT4G32630, PMEAMT, AT1G06550, AT1G56553, AT1G10580, AT5G49500, AT1G27750, AT1G75590, AT5G53592, NRPB3, CYCA2;3, AT1G35660, MIR166a, AT2G27315, CYP707A3, AT3G11310, AT3G13930, AT5G59360, AT5G06750,
AT2G13910, AT2G44581, AT5G26700, AT1G13230, WIH3, EXO70H7, SZF1, ACS6, AT2G24693, AG, RHS19, AT2G07180, AT1G42602, OBP4, AT5G41140, A/N-InvB, AT4G38520, BS1, AT1G67820, AT2G39270, AAO3, PSK6, KCS5, AT1G50180, AT3G48195,
AT5G62820, HA5, AT2G37800, AT1G19840, AT5G09672, AT5G47730, AT5G19290, SOS2, AT5G54480, AT3G55960, AT3G29260, AT3G11420, AT5G01760, AT2G45290, RKF1, AT5G43066, HLECRK, AHP5, GRF5, AT4G36660, AT5G63085, AT5G61370, AT1G50450, AT3G01060, ATL2,
AT4G03570, AT5G60980, AT1G32880, AT3G01331, AT5G64541, AT5G05330, NHL25, CYP705A13, OPT9, AT4G30640, LCR47, AT5G25260, AT3G02630, AT2G41790, AT5G53030, AT4G01670, AT1G72880, AT1G23840, AT4G27640, AT3G04545, AT4G28070, AT1G43810, AT4G10650, AT5G14700, HSK,
AT2G40995, AT4G05018, PSF1, FAF2, AT4G32924, PDK, GAE6, FH4, AT4G10050, EDA18, CSN5A, EFE, MYBR1, CNGC8, AT5G51340, AT4G26830, EMB2729, HOG1, EME1A, THO7, VPS26A, ABCG1, AT5G37540, SHB, AT2G10870,
RAN4, AT2G13274, AT1G35830, TPST, PSK1, AGP11, F8H, AT3G14740, LECRKA4.2, AT2G24620, ROPGEF6, PUM13, GDH3, FRO1, AT1G76600, AT2G43210, PAPS2, AT2G37880, AT2G22650, ACX4, NEK5, AT5G24180, AT3G50620, AT2G13125, BIGYIN,
AT4G19340, GA2OX4, AT3G30650, AT2G32710, AT3G62200, AT2G47720, AT1G05670, NUDT8, AT3G11300, AT5G12220, ADC1, AT3G54150, CYP710A3, AT1G02380, MOM, EDA36, AT4G26190, THE1, AT3G58200, AT5G39581, sks11, AT3G18773, AT2G32291, AT1G15670, WRKY30,
SUR1, AT1G77525, AT3G57790, AT1G56700, AT3G15518, RLP33, AT5G54720, UPS5, AT3G49950, SEF, AT2G15025, AT5G27771, AT4G08990, AT5G04310, AT1G55770, AT1G62421, AT2G46915, AT1G28280, AGL57, NRPD2B, UGE3, LCB1, AT1G20480, RBCS1A, RGD3,
ATGP4, AT4G08375, GLL22, AT5G49430, AT5G46645, AT2G45630, AT5G11910, AT1G21286, ATMDAR2, GPX6, AT3G59940, AT1G13485, AT4G18815, IPT5, CNX5, JAZ1, SBT4.13, GATA16, AT4G01740, AT5G11140, AT3G48208, AT4G09120, COX6B, AT3G55070, GDU5,
AT5G43240, AGL15, AT1G07485, AT2G33950, AT3G05390, AT2G43720, MTM1, EDA21, WAKL6, AT3G62850, ATCHX5, AT1G70740, CAMS1, AT5G36930, AT3G21680, AT1G23830, AT1G35340, AT2G37290, AT3G02890, AT1G28640, AT4G31000, AGD9, AT1G17640, AT4G16870, AT1G31310,
AT5G20860, PTR3, AT3G12030, AT2G23950, AT3G03405, AGD6, RGA1, AT5G11010, MYB116, AT2G05280, DRIP1, PDIL1-2, RABB1a, CYP707A1, AT3G02840, CR4, AT1G69250, AT5G05010, AT5G44575, FTSH1, LBD26, AT3G48660, AT3G51660, PnsL4, SIP1,
AT1G78865, AT1G05710, SQD2, IAA2, AT2G24130, AT2G35250, AT3G53840, ARCK1, AT1G52060, AT3G26950, AT2G29340, ENGase85A, ZPR4, MYB34, AT1G65720, BNQ2, AT4G29735, AT4G31460, CYCT1;3, IAA30, PIRL8, AT1G36640, TZP, AT3G60260, AT1G69660,
AT5G47150, AT3G60440, EXO70C2, AT4G24130, PUB26, AT5G62350, AT3G61270, EXPA9, AT1G30680, FDM4, TOM22-V, AT4G24710, DAF1, AT5G51795, EXPA25, AT1G53770, DUF9, DGK2, AT1G43980, AT1G47370, MLO2, GH3.3, AT4G18593, AT3G47965, AT5G07140,
UGD2, AT3G28820, AT1G74870, PRORP3, AT5G48020, LEJ1, AT4G40050, AT3G04990, AT5G66631, AT1G10720, AT1G63835, scpl28, AT5G05190, AT2G44500, AT3G49640, AT5G39580, MYB21, AT5G28712, INT4, SPS1F, AT1G55460, AT3G29690, DUR3, AZG1, AT3G55677,
LPA1, AT5G35631, AT2G40230, AT3G51238, RKD4, AGL66, Cand6, AT3G44840, ERL1, AT5G15120, BOP1, AT5G44920, AT5G67510, AT4G18900, AT2G30000, AT4G09130, AT2G28710, MYB73, AT3G33058, AT1G21330, AT2G32030, AKN2, AT5G51800, AGL104, AT2G47250,
NAC042, FRS4, BXL1, AT4G04296, KCS12, AT3G50130, MYB98, LOX2, CCR1, GLK2, AT1G04990, AT5G42050, ALF5, AT5G65305, GL2, AT3G46930, AT5G34868, AT1G69450, AT5G24210, STOP1, EXO70F1, UBC33, RALFL14, CYP38, AT5G15790,
AT4G01960, AT5G14710, ABCA7, MYB30, AT5G65166, AT3G63020, AT4G22580, AT1G55450, AT2G42770, GIL1, ALP, Tic32-IVa, MMD1, IAR4, AT3G13228, AT5G29550, AT3G61763, AT1G63530, AT1G28400, AT3G07580, ICK6, WRKY55, AT3G14830, AT1G65486, AT4G12065,
AT5G24610, AT1G02270, RTFL4, CYSC1, ETP2, IRX1, AT3G61800, AT1G14340, AT4G00300, AT3G50123, AT2G17760, AT5G51160, FLA1, JAZ5, AT2G30780, UMAMIT37, AT3G62990, IQD26, AT2G28990, AT5G28288, RLP13, AT3G21940, AT5G42220, AT1G11112, ABCB17,
AT5G66800, NAC046, AT3G03000, AT2G19730, AT1G21730, AT2G15830, RAPTOR2, AT5G51055, AT3G48420, AT1G72870, CLE6, MRPL11, PSEUDOSRKA, FBH1, AT1G49790, WRKY40, AT3G03610, OBE2, AT2G39410, RABA2c, AT4G14290, GAE1, AT5G65180, AT1G05170, GRP19,
AT3G06142, SK 11, AT2G23321, SAG24, AT5G55055, AT5G18350, AT5G58595, IPT7, AT4G11940, AT2G34250, AGP18, CHX9, WIP5, KP1, AT1G03050, ATR1, AT5G61120, AT4G06658, KAN2, AT1G14330, AT1G22540, AT5G38195, AT5G61890, PRX52, RSY3,
EP1, AT1G61350, LCR84, AT3G21351, AT2G36680, MYB25, AT1G32970, AT5G35207, AT1G29465, AT4G12010, FKF1, AT3G51890, AT3G01230, LOX4, AT2G17340, AT5G39000, LAC11, SHN2, AT1G08210, AT2G47740, AT5G59410, AT4G08270, AT3G51690, TPS8, HEMA2,
HSFB3, PKR2, AT3G22060, SEC5A, AT1G61860, UGP1, AT5G04760, AT1G74440, G18F, AT1G50770, AT1G52930, AT3G50430, AT2G29065, AT1G70380, AT3G57740, AT5G16900, AT3G50180, CAX2, PLP5, AT4G10780, GID1B, AT2G23834, AIL6, AT2G34300, BSK5,
MIR159c, AT1G77655, AT5G35601, TRY, AT3G59070, RPS15, NUDT3, AT2G03900, AT1G06840, CYCD4;2, WRKY75, AT5G27925, BIA1, HB30, WRKY35, AT3G49270, AT5G27980, ALPHA-VPE, HMA5, FAS2, AT1G07160, AT1G21300, AT1G70990, SVL2, AT1G11670,
PAP8, ZPR1, AT1G65481, AT5G06700, MIR165a, AT1G30660, ATR2, TAP46, TDF1, MAPKKK13, AT4G18250, RLP6, J3, AT3G15240, AT3G06440, AT5G66675, AT2G23360, RBP47C', AT3G03845, MUR4, AT5G47250, CYP706A4, sks9, AT1G61475, AT4G32460,
MIR168b, PBL1, AT2G40113, BZO1, AT4G06700, AT1G04360, AT3G06000, PME3, AT1G49050, ACS, AT3G13000, ATCSLA09, AT1G24320, AT5G16880, AT4G28900, ATSYTF, RS3, AT3G50650, AAT, AT4G29870, AT4G22990, AT5G62580, AT1G55550, EMB3137, AT1G67480,
AT2G34330, AT3G46990, AT3G13070, AT1G26100, GH9B17, AT5G08460, AT4G03260, AT1G79130, AT1G17930, AT2G16760, S6K2, AT4G04745, AT1G14730, MYB108, FDM1, AT5G02670, AT5G59990, AT1G62422, OBP2, HSFB4, GPAT6, AT1G01980, OCT2, GAPA-2, AT1G09750,
MAPKKK5, AT2G43150, AT1G11620, AT2G14770, AT4G00810, AT3G23175, AT5G10605, AT2G25280, AT4G30910, AT5G18460, AT2G41810, DAR6, PYD1, AT4G34588, AT5G27490, CRK14, NDL2, DCP5-L, AT2G37980, AT1G05220, AGO1, AT5G65925, AT4G14190, GSTU10, AT2G41780,
AT3G44205, AT1G52810, MYB105, AT4G08263, AT3G44093, AT1G13670, AT5G57510, AT1G12120, AT3G46600, GDH1, LOS1, AT2G39210, NIG, YUC3, AT1G49560, AT5G59450, AT1G79950, UTR1, AT5G23989, AT4G20880, AT2G25410, AT5G42330, DSPTP1, HINT 2, AT3G45260,
AT3G28918, SKdZeta, AT3G28580, CYP716A2, HA4, AT5G42250, ATB' GAMMA, AT2G32340, UGT72E1, BXL2, TH9, AT1G63830, AT4G09530, XBAT31, AT4G16670, AT2G14830, NAC001, TSD2, GBF3, AT5G22550, WRKY42, AT5G66490, Phox3, LECRKA4.1, AT1G42350,
AT5G47420, TBL7, TRM21, UBC25, AT1G56130, AT2G23330, WRKY24, AT1G65690, AT5G48175, CLT1, AT2G37220, AT1G68360, AT1G80450, GASA4, AT1G44760, AT1G25570, AT1G16950, AT3G01323, PCK2, RGP3, LAC12, VSR5, AT4G03010, UGT76B1, AT5G52800,
AT5G38210, AMT1;1, 4CL3, AT5G23610, AT1G32280, AT4G20006, AT4G06750, AT3G42645, AT5G67540, PUP1, SWEET12, AT5G21378, ACA.l, AT4G26480, LOX3, AT3G13403, YLS5, RCD1, AT4G33040, POLA2, AT1G80500, AT3G42550, AZI1, FIO1, AT5G60700,
AT2G35859, AT1G51645, sks4, AT1G78922, TTL3, AT1G25460, SWEET3, AT4G15150, AT3G22430, AT3G54190, NAC053, AAT1, ATS1, AT1G62270, AT2G37435, AT1G68220, AT3G60110, AT1G69790, AT5G46510, HSP23.6-MITO, WRKY48, PP2-A5, AT5G47480, CER2, MYB104,
AT4G22620, AT3G56230, AT1G09250, AT1G48980, AT1G44045, MYB27, AT3G57958, AT1G73440, FMO GS-OX1, AT1G30320, AT3G01472, RPS6, AT3G18170, AT1G05291, PUB22, AT1G36445, AT5G57120, SOFL1, MYB23, LSH10, LYM2, NAP1;4, BBX18, PTB1, AT1G28910,
AT3G16175, AT2G20110, GSTU3, AT4G28830, AT1G11540, NAS1, AT3G13525, NAC090, AT3G22415, BGAL3, AT1G67510, AT1G78860, BAM6, AT2G17740, AT3G13950, RGTA2, AT4G32970, AT1G23201, AT2G30150, AT2G12770, DWF4, AT3G60540, AT2G39530, AT2G35658, ZFN2,
AT2G37440, AT5G18550, AT2G01560, AT2G05760, MMP, AT4G19460, AT5G21070, PUB23, AT5G52140, XIH, AT5G09670, MPK3, AT4G08370, HRS1, AT5G01710, AT4G06619, TIP1;3, AT4G22840, AGL91, LGT9, AT3G58510, AT4G33910, AT1G17300, TBL33, AT2G01023,
AT4G29780, AT2G47550, AT5G43420, AT3G23160, PREP1, AT5G23700, AT4G32140, AT4G23470, BZIP60, c-NAD-MDH1, scpl18, DOF4.5, AT1G06135, AT1G53710, MYB96, LAC17, AT4G04925, AT2G44360, AT5G67340, AT3G24460, AT1G24440, BGAL1, GLR3.3, AT2G31860, AT2G46494,
STO, AT3G06620, AT4G03565, AT3G29970, BSK3, AT1G60900, FAD7, AT3G45690, AT5G62750, WAG1, AT3G61770, AT2G39540, AT1G26410, AT4G19970, AT1G61260, AT1G29670, MLO3, TRX2, AT5G41750, PRR5, AT2G36410, AT1G43895, AT3G19100, PUX4, HB26,
AT1G59710, AT5G26130, AT4G07940, NF-YC3, SSL1, AT2G32520, AT1G15757, AT1G01130, AT2G29010, CYP705A28, AT3G09010, AT4G25090, AGP2, AT2G14990, AT1G66855, AT2G15815, ATG2, AT1G69526, FP3, IRX12, PHT1;9, AT1G48120, GTE2, AT3G20640, WRKY27,
AT3G27110, UBC20, IDL5, AT4G16355, AT3G29000, SOBIR1, ckl12, AT3G24570, CYP705A15, AT3G17110, AT5G45280, AT2G47370, AT5G24260, URH1, AT4G33100, chr31, AT2G38970, AT1G54700, TAFII59, AT4G01516, AT3G19025, ZIP9, WRKY71, MIR839, CKX5,
TIP4;1, RTL1, AT1G15772, AT1G05910, TEL2, RDUF2, AT5G08690, BEH2, RIN13, GATA4, GRL, AT4G19645, AT4G15260, AT5G26110, BETA-VPE, AT5G28630, AT5G24940, AT2G22620, WAKL5, AT3G49340, FACE2, AT1G75900, MYB29, AT1G49030, PYD2,
ESK1, AT2G41640, AT1G11100, AT1G25530, CCR4, AT1G22651, AT1G28680, LQY1, PROT2, CYP71B7, PMT1, PP2-A3, AT3G46690, NAC1, AT1G31050, RABA1e, AT5G38000, AT2G30600, AT2G43320, TLP11, SDE5, AT5G55180, AT5G06520, NPC5, EXPA15,
AT5G28253, FH8, ABCI17, IPP2, AT3G09030, AT3G04360, AT3G13610, TBL45, AT1G35570, AT3G30390, TPPD, MAX2, AT1G19860, CERK1, XGD1, CAF1b, AT4G01790, CYP705A20, AT4G16400, AT2G39400, AT2G42310, WRKY8, MAKR3, AT5G38220, ASG7,
ACT11, AT3G30685, AT4G33140, AT1G71691, AT1G57650, AT5G51490, SHM2, KCR1, ERS1, ILL3, AT3G03855, AT1G51890, AT3G66654, AT5G18510, NADK1, AT5G06990, AT4G31660, CID5, AT1G48780, AT3G29240, AT2G38160, NOGC1, PP2-A7, AT2G05786, CPK21,
AT2G22805, AT4G15060, AT4G33985, AT3G46110, EMB2816, AT4G31985, AT4G35670, FT, HB16, AT5G52840, BAT1, ZIF1, AT1G50020, SAE1A, LCR39, LCR61, AT4G21950, AT2G26970, AT4G23720, AT3G56300, AT5G45760, PEN1, AT1G69150, ZF1, AT5G28010,
WRKY47, PUB25, ACA1, ALMT12, AT2G03821, AT2G21930, AT1G16170, TUA6, AIR3, AT5G44910, AT4G14819, AT1G04684, MPK5, KIPK, AT4G16141, BIR1, CYP71B19, AT5G08310, AT1G66180, PUB17, AT5G26050, AT3G47590, CYCD4;1, HB17, AT1G52200,
AT1G55207, AT3G17850, AT1G24650, AT3G05640, AT4G34270, AT5G28491, AT5G59500, SAUR21, GLIP5, HAT3, CNBT1, LCR6, MIR842, AT1G36622, OCT6, RLP4, AT5G58150, AT1G01180, FASS, AT1G73325, AT1G05575, AT5G64950, AT5G18490, AT2G25760, WOX14,
AT1G03370, AT5G25270, EMB2768, AT5G38990, AT3G14025, PCAP1, AT1G09195, GLIP4, AT5G60615, AT1G65485, AT4G28940, PIT1, AT1G75670, AT2G10040, AT5G37476, AT2G30650, AT5G20858, AT2G25409, MYB68, AT4G24290, TH8, AGP16, AT5G64600, AT3G30705, ADT4,
MEE44, AT3G48640, AT2G41835, AT1G14580, FMO1, CSN6B, AT1G52950, PUB14, AT2G02205, HAT14, RSW10, AT5G13917, AT5G60270, AT2G26470, LOL2, AT1G76360, AT1G12760, CYP71B34, PBP1, JAC1, AT1G03390, AT1G11050, AAP4, STH, MYB66,
AT1G15450, CES101, LAZ1, CYP86A8, AT1G04470, AT1G74990, AT5G25170, GS2, AT2G03955, emb1513, AT3G11930, scpl21, AT3G24005, FC2, KCO5, scpl50, SCRL26, AT1G63580, SUB1, AT5G10190, TBL28, AT3G61950, AT5G42420, SUS1, AT2G42320,
AtMYB103, AT4G34950, NHL3, AT1G23710, BGLU17, AT4G32640, AT1G29060, AT5G25415, AT5G66390, MYB41, SAP5, AT1G59550, HRB1, GH9B10, ROPGEF11, RR3, AT3G06890, AT1G60783, AT4G15270, HDG11, PLC1, AT1G11320, AT3G21810, OPT8, CSD1,
RD19, CTF2A, AT4G27660, AT3G17400, AT5G59540, LAC2, AT4G20080, PIN6, AT4G25030, AT1G58055, REM22, AT5G48420, TCH4, HA2, AT1G70250, NAI1, AT4G19520, AT1G67680, AT2G33780, AT1G10150, AT4G40020, AT1G43680, AT3G52480, AT2G24600, AT2G06500,
WAVE5, OBE1, ICR1, GSTZ1, AT3G58420, AT1G45207, AT3G16940, SDR5, AT3G13590, CLPP4, AT1G61900, TIF3H1, AT5G19970, AT3G23840, AT3G43570, AT2G34360, ABR1, AT5G44418, AT1G26930, PSK3, RPP5, AT1G55700, AT2G23970, WRKY33, AT5G54215,
AT5G57785, AT5G15360, MYB11, APRR6, AT2G11910, AT2G19796, Cand7, CYP82C2, MIR2111b, AT2G15870, AT1G11370, AT3G09440, AT5G47710, XBAT34, IDL1, VIK, AT1G18390, AT3G58140, AT3G49210, AT2G02498, AT3G27150, AT4G12423, AT2G05260, GATA6, AT1G30780,
TBL42, NST-K1, GATA27, AT1G26470, AT4G22960, AT4G35070, AIR12, AT5G53050, AT3G09830, SCL14, AT2G38010, AT2G33710, RTFL2, AT3G13820, AT5G08650, CRK11, AT4G22190, AT4G17690, NPR3, AT5G54170, ASL15, SRO2, JAL34, PDF2.5, DEG7,
UPI, GATA12, AT1G55928, AT5G46580, PES2, AT2G36440, AT4G03460, AT1G17160, SCPL19, AT3G16300, AT5G48657, AT1G04171, AT5G42440, MIM, AT5G21050, LTI78, AT1G02391, AT5G67020, AT1G30755, AT2G16895, SUVR2, AT2G14810, TUB2, AT3G59350, AT1G36070,
AT5G58880, AT1G73350, GSA1, AT1G09880, AT1G24062, AT3G01326, AT2G46690, AT1G64405, AT1G67130, ACLA-1, AT1G15530, AT2G41550, AT4G18205, AT2G40020, AT5G37250, KTI1, PHS1, AAP6, ABA4, SBT3.5, JAZ3, HCF152, AT5G60548, AT1G04645, AT2G21010,
AT3G54680, CB5-C, SWEET7, ALPHA-SNAP2, AT4G20000, AT3G25610, AT5G46910, AT2G15690, CIP4.1, AT5G14520, AT1G47655, AT2G37600, AT5G38130, AT2G42020, ATM, GRF6, AT3G43710, KU70, PC-MYB1, AT5G60750, EMB975, G-TMT, AT5G22390, FLDH, AT1G66480,
AT3G46190, ARR3, AT1G49390, AT2G21905, MEE23, UBC4, AT1G27921, SIP2;1, AT1G69350, AT5G10760, GH3.17, AT4G28706, AT1G78310, AT3G58520, PSY1R, AT5G23340, AT3G46140, AT1G78850, AT2G46360, AT2G39860, AT4G10170, AT1G32930, AT4G10540, AT1G28390, SSL3,
NRPB10, AT1G27890, AT2G19220, AT5G41740, AT4G02340, AT2G11170, AT3G02430, LCR17, BZIP53, MVP1, AT4G12840, AT3G18790, AT5G60570, AT5G61350, LINC4, MYB122, AT5G29613, APL, FLA18, MYB92, AT3G52030, AT4G04495, AT1G31175, SCPL32, CPK32,
TH7, NCED2, OFP13, AT2G41830, AT3G09405, HAOX1, AT1G76185, Kin3, AT5G49560, AT4G04670, AT1G33450, AT3G61117, BGLU33, AT3G44710, AT3G55672, AT4G12750, GAMMA CA2, AGP20, AT5G46080, AT5G42010, MEMB11, AT1G64830, AT3G51620, AT5G30380, AT3G49930,
GASA5, OSB3, PFA-DSP2, AT2G18570, AT1G44150, ARR4, AT5G52050, AT4G13495, AT3G48760, AT3G28480, AT5G65130, EMB2744, PAP3, AT5G14860, AT3G13882, EXPB4, AT1G67410, AT1G73170, AT3G51440, AT2G05030, URED, PUB18, TTN7, AT1G36970, AT5G41300,
AT5G65920, FRS7, AT3G47670, AT1G51900, GRF7, AT1G51620, WRKY17, AT1G26390, AT5G39540, AT1G73740, AT3G24332, AT5G44568, AT5G35610, AT1G12890, AT2G05910, CPK5, AT3G15250, AT5G64100, AT3G19390, AT5G07310, AT1G72190, AT5G58740, MCM2, AT1G12411, SPPA,
MRN1, ICE1, WAVH2, AT2G11610, AT5G06125, AT1G70430, JAZ6, VGT1, AT4G30350, CPK31, AT2G04740, HKL3, AT5G40310, AT5G37380, AT3G48570, ACYB-2, AT4G00955, AT4G11630, NGA3, TAR1, AT3G48209, AT3G18450, AT3G20975, RABA2D, AT1G21920,
TUB9, NPR4, AT1G75710, PIRL6, AT1G21370, GA2OX8, BAM7, AT3G09385, AT2G24510, AT4G33620, AT1G32460, AT1G12100, AT3G60690, AT5G65500, CER7, A/N-InvC, AT5G47700, AT4G24015, LRX1, AT1G12380, AT2G33760, AT1G10090, CYP78A8, AT1G36940, AT1G10190,
AT3G32917, AT4G39360, GDAP1, AT4G36510, AT1G52050, HAC4, AT5G13890, AT5G35860, AT3G05220, AT3G43825, ZF14, IBM1, AT1G54445, GER1, AT4G08691, MAF1, CHR34, AT4G17700, AT3G30733, CRL2, ATSAC1B, AT3G20160, ADNT1, YUC5, AT5G20820,
AT4G18000, AT1G74360, AT1G79740, AT5G57340, AT5G36297, ARF1, HAT22, AT5G24070, KEU, GCP4, AT5G49665, AT1G55430, AT5G61345, AT1G69890, AT3G17120, AT2G27420, AT5G18500, AT4G30230, LCR36, CHI, AT2G33350, AT5G60710, AT1G01453, AT2G31425, MTPA2
